Organism: Homo sapiens
Source: GTRD 20.06 (part 2 of 4)
Method: at least one ChIP-seq meta-cluster of the factor in the promoter, -1000 to +100 bp from the transcription start site

Bound genes, continued:
SYN2, AC245052.1, ZBED4, SSBP3, TRIM56, THG1L, CMC2, NECTIN3, TSEN2, TBPL1, PSPN, CPOX, NBAS, ATP2B1-AS1, HERPUD2, AL049597.2, APOOL, CBLL1, INPP5E, LINC01547, DICER1, PAIP1, SOBP, MEF2D, ZC3HC1,
PLPPR1, USP4, DCK, MIR6515, BBS1, LIAS, WDR82, SPATA6, MTA2, GLE1, COPG1, DCLRE1C, TXNRD3, ENSG00000269303, LINC02593, DTWD2, GUF1, CHAC1, AC010654.1, C8orf82, ENSG00000226314, NUMBL, SOAT1, SEMA4B, TLK2,
SPOCK1, ID2, ASF1B, PEX3, NAA35, RAN, DDX31, ATP11C, TRIO, MTMR2, SCYL1, MCM3AP, TRIM8, GSTK1, EEFSEC, VPS28, SETBP1-DT, URAHP, NKIRAS2, RPL35A, ENSG00000233825, SLC25A37, MCIDAS, ZNF326, RALGDS,
HNF1A, PCMTD1, ENSG00000225806, ANAPC2, AC018761.4, ANKRD31, FRG1, VPS37C, GCC2, MT-RNR1, NEAT1, AC079834.2, AL117348.1, ENSG00000236200, PDP1, CLPX, QTGAL, ZMAT2, RWDD3-DT, ENSG00000258677, EIF6, SNORD52, PEPD, UBE3C, ENSG00000185221,
ZC3H10, IRAG1-AS1, MIR4519, ARHGEF37, PDHB, DIABLO, PPIL4, DDX19A, THTPA, XNDC1N, FANCE, PFKFB3, ZNF280D, UTP14A, LLGL2, ADAMTSL5, MIR3158-2, ENSG00000279322, AGAP3, SNRPB, MYCBP2, MAN2A2, SLC8B1, SLC20A2, MON1B,
MAP2K6, ATXN7L1, ZBTB45, AL590714.1, ALDH1A3, SDCBP, NIT1, TUBA1A, SRP9, INSIG1-DT, SFMBT2, CMTM8, RGS6, LDLRAD3, AL512604.3, RPS10-NUDT3, DNAAF6, SNAI2, OIP5-AS1, LY6S-AS1, RN7SKP175, TTC39B, NFAT5, TYW2, PLEKHG4,
ENSG00000264589, TPM2, CENPE, ERP29, CHMP1A, ENSG00000260170, BCLAF1, ZNF214, ENSG00000282827, RPL22L1, EIF1AX, INTS5, GPKOW, SYNGR3, RNA5SP18, GID4, MED4, NBN, GABPB1, PRKCSH, FGFR4, PGAP3, PPP4R3A, TMEM192, CDKAL1,
H2AC10P, ZNF252P-AS1, GAMT, ENSG00000248015, ENSG00000229766, NCAPD2, IMMT, POPDC3, ENSG00000205361, APH1A, TRAM2-AS1, TRMT11, COX19, TSPAN31, MIA2, HHAT, CTNS, NAMPT-AS1, SPATA22, ENSG00000260669, HIVEP1, SHISA6, RTCA, ZNF232-AS1, MTX1LP,
GGCTP1, PAPOLA, SDC4, CEBPA, ENSG00000223825, CLUH, SLC5A4-AS1, ZNF773, PCIF1, CDK1, TAB3, DNAJB14, GTF3C4, PEX14, RANBP2, DDX51, ZFHX4, ENSG00000264066, TMED7-TICAM2, TM6SF2, ETFA, HIRA, CCNDBP1, MRPS23, AC074044.1,
ZNF92, MRPL53, LGMN, OPTN, UHRF2, ZNF569, CTU2, LENG9, THAP6, GLIS1, TULP3, GPALPP1, POLR2J4, RGS2, SSX2IP, CDK14, FGGY, RPS11, WDR81, CENPQ, ENSG00000268061, CXorf58, PEDS1-UBE2V1, ASIC3, GDF9,
SLC25A23, OTUD1, ENSG00000254860, DUS3L, MED19, KREMEN2, RPS6KA4, AC127002.2, DIP2A, ENSG00000140650, NAIF1, CCNE1, ARHGEF2-AS2, TMTC1, AC135178.6, LOC100996660, CRBN, ENSG00000283549, CDKL3, SUPT20H, NRIP3, MGAT5, SVIL-AS1, CRIM1, CTPS1,
AK9, ARG2, GNB5, MPST, GGA1, NIT2, CCSAP, ENSG00000064489, GHET1, NID1, EYA1, MIR4999, TDRKH-AS1, BICRAL, MIGA2, NME6, RANGRF, PYURF, ENSG00000225138, DUS1L, VANGL1, THUMPD1, TOR1A, FAM228B, DUSP19,
ENSG00000255198, MKRN3, TRMT44, GPD1, PHLDB3, LOC124905119, TEKT4, B4GALT1, GART, ZXDC, MCAT, SGK3, RANBP6, SPSB1, BNIP2, KCNIP3, ETNK1-DT, CSTF3, ENSG00000279742, PPP1R10, CCDC17, CDC40, GSR, TACO1, C1orf21-DT,
LGALS3BP, PTEN, ELAVL2, CDCA8, AL109614.1, ATP7B, RFESD, GLI4, GTF3C6, DYNC1H1, ACADS, COL18A1-AS1, SEC61B, KLHL22, DCAF7, HBEGF, MADD, NOX5, TMUB2, KLC2, FBXO33, WHR1, H3-3B, PPM1M, LINC03015,
FEM1B, COX7A2, CUL2, N4BP1, MICAL3, CRAT, FYTTD1, DVL1, ZNF571, AC022098.4, ENSG00000242797, RXRB, CFAP53, ZNF552, NRXN3, NUBPL, WBP2, ABCD4, AANAT, SPTY2D1, RNA5SP86, INTS6L-AS1, CCDC88A, PSMD13, CCDC15,
ROM1, TSHZ1, SMAP1, AGPAT2, SNORD104, PGBD4, ETFBKMT, MELK, PPP1R3D, ENSG00000269026, ARK2C, AC022113.1, VPS26A, ENSG00000272524, HYLS1, TMEM39B, FOXN3-AS1, BAG4, ENO1-AS1, RAB38, AF129408.1, TXNDC15, CAMK2G, SLCO6A1, TOGARAM1,
MYO6, AC002470.1, NBEAL2, ZNF430, NCKIPSD, MCCC2, PAQR8, ENSG00000252139, CENPI, HSF1, CCT2, ZMYND19, NOC2L, ENSG00000232098, ENSG00000229083, EZR-AS1, MRPL55, RPL10A, FREY1, ENSG00000237980, TRIM16L, ENSG00000272980, STK11, TMEM223, SLC50A1,
ENSG00000279901, CKS2, SNORA21, SOCS4, TMEM11, ZNF500, STOM, GAR1, ENSG00000266673, FEN1, FLNB, FKBP3, PROX1-AS1, SLC30A6-DT, ENSG00000273015, TRDMT1, ATP6V1C1, SH3GLB1, TMEM44, ALDOA, ENSG00000231154, ADGRV1, APC2, EMD, AC114271.1,
ENSG00000226864, ENSG00000223935, ZFYVE26, ZNF594-DT, WDR54, RRP36, NDUFC1, TBC1D22A, CUL7, AL157904.1, NRF1, C19orf38, AC010761.2, PFKFB3-AS1, ENSG00000250156, LOC101927557, SLC30A3, DNMT1, SLC25A26, PLCD1, KDM4B, TBC1D19, CHAMP1, RHBDD1, TMEM41A,
TFAM, ENSG00000269755, MIR4458HG, SUDS3, PBDC1, RLF, AC010198.1, SAP30-DT, PGGHG, BABAM2, GPR162, TLCD1, PRIM2, GANAB, TTC39C-AS1, NFIC, TMEM65, GTSE1, UBA1, TRIM33, DTWD1, PSMA4, ECHDC2, CAD, EXTL2,
COX20, AC015726.2, ZRSR2, RBM26-AS1, GSK3A, ENSG00000145391, ABHD6, NR0B1, NUP54, UBE2V2, AQR, ARHGAP5, SQOR, ENSG00000258999, U47924.2, MTHFD1, FLVCR1, ZNF420, EXD1, ENSG00000266575, CCNG1, LMF2, LOC100996437, CABLES2, SLC35F5,
ENSG00000283010, UFSP1, AL513211.1, SMG7-AS1, ENSG00000260285, SCN5A, HOXC4, KATNA1, RNF103-CHMP3, PSMB5, LOC389199, JADE1, LINC01703, ENSG00000196826, ANAPC7, E4F1, DPYSL3, CCT8, ECSIT, GNA12, SEMA3C, STK16, EFNA4, BMP6, DUSP3,
KRT18, PPM1J, ELOF1, ABR, ARPC1B, POLR2G, ENSG00000250299, ST3GAL5, TRAF3IP2-AS1, LZTS3, SCD, ATAD2B, ALKBH4, VSIG10, ITSN2, TENM3, ENSG00000251569, VEZT, AFDN, MYPOP, AGFG2, SLC38A1, FUZ, SOS2, PIK3CA,
TRIP4, URB2, FLAD1, ADGRA2, KMT5A, CBLL1-AS1, SLC5A3, DNAJC13, ENSG00000247324, RBP1, MIR6892, FAAP24, SCAPER, PLIN3, SFXN1, GPRIN3, TASOR, OSTM1, CENPK, ICMT, TCF4, JUNB, RIPK4, CREB3L4, UBE2Q1,
HCCS-DT, GPAM, DRAP1, KIAA0513, ELMO2, CREB3, CHST12, ARPP19, TCERG1, DERL2, CTDP1-DT, PFKFB4, GMPS, NES, ZNF813, NSMCE1-DT, ENSG00000260927, SIPA1, CHSY3, TRIM24, SMIM29, RABGAP1L, ASNS, PERP, ENSG00000258704,
ARID3A, EIF3F, RBM45, LOC101929073, ENSG00000280137, NDUFS2, FBRSL1, CTNNA1-AS1, ZNF582, RBM25, LEPR, PIK3R3, LOC124902769, TMEM63A, ZBTB10, PCMTD2, PABPC4-AS1, CFAP57, GAR1-DT, AL359258.2, ZNF692, FASTKD2, INTS15, SAP18, ENSG00000241990,
CABIN1, KIAA1958, FERMT1, CPVL, ZNF724, AC134349.1, ANO10, TSPAN4, HYMAI, SPC25, ENSG00000263620, VAMP7, FSCN1, SETDB2, UQCRC1, ZNF672, SEPTIN2, PCYT2, WDR87, RAP2C-AS1, ACTR10, EIF3J, GNAI3, GLRX3, ENSG00000250159,
SLC26A6, ODF2L, LRRK1, ENSG00000236021, CDKN2B, CLVS2, COL13A1, ZNF134, STARD8, VILL, AC135050.5, FBXW9, NIFK-AS1, MIR4294, ZW10, CENPT, NTNG2, PPP1R13L, CIAO2B, HMGB1, SHBG, ZNF365, HNRNPK, RNF216, FMO5,
WWP2, UTP15, CCDC28A-AS1, RADIL, ARB2A, EPCIP-AS1, NDUFS1, DYM, SNX30, CATSPER2P1, ENSG00000235035, CXCL12, TRIM29, UPF3B, CLN5, AFTPH, DDX6, CHMP2A, COQ6, ETF1, RNPS1, TESMIN, ZNF136, CEP128, MCM5,
ANKEF1, PEX16, TAGAP-AS1, GNPNAT1, GPC1, UBN2, ITGB7, ZNF749, PPP1CB, RPL39, INKA2, ENSG00000272525, HS3ST3A1, DOCK7, IER5, MTTP, AL139288.1, ZNF317, PRPF19, DPYSL2, LRRC49, DEPP1, FOXM1, VPS13D, CFL1,
FAM50B, USP43, GDF15, EPN2, TP53TG1, STRIP2, AL161756.1, MTX2, ENSG00000273784, TBL1XR1, IL7, TPCN1, TBL2, ZNF596, CLSTN1, KLHL20, PFN2, TICRR, JAK1, CCN2, CDC34, SEC63, LSS, DDA1, ADIPOR2,
RDX, DOP1B, RUNDC3B, CNNM2, SLC7A6OS, ENDOV, ENSG00000260233, DBP, BTG2-DT, FANCA, CRAMP1, PCSK5, ACD, CSGALNACT2, ENSG00000256073, CABLES1, KIF5B, TAF11, PSD3, TANC1, FZD4, IQCC, SCFD1, TTC36-AS1, NAGLU,
ADAT3, BTD, RSPH3, MED13, TMEM237, SLC16A4, XRN2, ENSG00000240790, TRAP1, LSM3, SNX3, MAP2K5, KIDINS220, TRIB1, SRRT, PIAS4, ASH1L, IPO8, SLC9D1, AKAP5, RPUSD3, MAT2B, COA6, VSTM2A, CNIH1,
PM20D2, VMA12, SPRY1, C6orf136, CAPZA1, DDHD2, ARL2BP, DHX8, FBXW7, PDCL3, HDHD3, HDIP1, SEC23A, FAM13C, UBA6-DT, ENSG00000245768, WDR5, MARCHF10, KPNB1, FOXC1, FEZF1-AS1, TXNL4A, SEMA4F, TOP1, PEX11G,
FOXK1, NDFIP1, ENSG00000257839, DPY19L4, ING1, MAP1LC3A, JOSD2, ING3, POLR3C, LOC124905266, UFC1, TRAPPC4, MIR4717, RPS27A, SCAF11, GPSM2, INVS, ZNF432, MAZ, MYBL2, RBM39, SMIM12, TRAPPC1, BTG1, PPP3CA-DT,
ESPNL, SIK2, NFRKB, PVR, P3H2-AS1, LINC00466, TRMU, PARP2, DRG1, RPL17, CORO1C, LRRC20, TTLL7, AC025262.1, FASTKD4, AC010761.6, PML, ZNF574, PRAP1, USP3, NUP58, ENHO, S100A7, LSG1, TCTN1,
TERC, RPL19, ARHGAP4, PPP2CA, COPS7A, CARM1, HMOX1, DSG2, RNASEK-C17orf49, CEP89, PHC2, GTF2H3, TRIM46, NUP35, LDAH, CDC45, CEP68, FZD7, CLK2, SPRY2, YIPF3, ELL, BACE1, SNORA80D, XKR9,
ANKRD13D, ENOPH1, OSBPL8, CAP1P2, ATP5F1A, MRPS26, BCKDK, DYNC1LI2-DT, ARVCF, THOC5, CPNE1, MMADHC, CEP19, COPS8, PXT1, ZNF799, STAT4-AS1, RFX3, SIX4, UBE2R2, RPUSD4, ABCC4, SLC2A4RG, SPIN2B, ACBD5,
AC022364.1, COX14, STIM2, PTER, STK40, ENSG00000267120, VCF1, OGFR, SUV39H2, INTS12, BBS10, NIFK, C8G, AL136301.1, SNHG1, ROR1, HSD17B1-AS1, PECR, DLX2, MAST3, RPA1, SNX11, CDKL2, BCL6, RNU5B-1,
AL132857.1, VTRNA1-3, BAHCC1, EFHD1, SPEN-AS1, LLGL1, RN7SKP64, EIF4B, MARCKS, ENSG00000267642, TMEM25, DLX4, ENSG00000231856, MTRF1, KCTD15, WDR7, MINDY2, PPY, HOXA9, ACADL, DEPDC1B, INTS10, TCAM1P, CHN2, EPS8,
SECISBP2L, ACAD11, DCUN1D3, TSPOAP1, SCAND3-AS1, ENSG00000233203, TRIB3, NPB, RIPK1, FAM9B, GSPT1, ANKRD54, EHHADH, LEMD3, ZNF397, TBL1X, ENSG00000226942, ESRRG, RASL11A, MPDZ, NAT8, ENSG00000226944, PURA, SPRING1, RBM27-POU4F3,
SACK1G, POLR2K, LYRM9, PICART1, RTL10, NCOR1, ZNF586, EEA1, PDF, BTF3, AC106028.2, MTSS2, DDX23, PDXP, DNAJC25-GNG10, CDKN2A, UBA5, LNC-LBCS, SPATA20, RIMKLA, SHPRH, ENSG00000224043, TMEM138, AC092279.1, GCDH,
AC026471.3, BEND3, TSPAN1, SDF2L1, NDST2, PDLIM3, POFUT1, IARS2, ZNF561, MDM2, FSTL3, IER3, RTL8C, RNVU1-3, FBXL8, HBS1L, MFN2, RHOB, FAR2, PENK, ZNF282, SRGAP1, ZNF382, AHI1-DT, NDUFB7,
STXBP5, AC064836.3, SLC38A2, BKGD, LINC02166, ENSG00000267199, HINFP, TUBA1C, CISH, RNF4, ENSG00000234690, SURF2, AL627171.1, MRPS6, ACE, IL5, TRIM59, TRMT6, MMS19, TK1, USP19, TNFRSF12A, GDAP1, MED9, MTNAP1,
DICER1-AS1, YIPF1, ENSG00000202093, CLN8, THAP8, TIMM17B, ENSG00000275756, UROD, ENSG00000258728, HSPA13, AL391834.2, TSPYL4, NDUFA9, ENSG00000152926, KNOP1, ZCRB1, GTF2H4, PUSL1, KDM7A, CCNYL1, LOC729654, AC008750.5, ENSG00000264300, NSMF, RMI2,
ENSG00000164053, APBA2, ZNF143, KLHL7, NSUN4, PRKG2, TP53RK, ZCCHC2, ENSG00000253126, BOLA2P3, ZNF782, SNHG19, SPIN3, DRAXIN, LINC00665, MIS12, ENSG00000272693, SYK, GFPT2, SLC26A2, FAM117A, HYCC2, GCA, ZFAND3-DT, EXOC8,
CBLN3, CELF4, TMEM141, ARMC7, NR2F6, MDH1, C1QTNF12, NCLN, KHDRBS3, RP9, LNCTAM34A, FLJ38576, SUCLA2-AS1, S100A2, AC010336.1, ATP2A1, MIR96, COX7A2L, VGF, TMEM74, ADO, SLFN5, H2AC13, C2orf69, TTC14,
ENSG00000280129, PATZ1, G6PD, SEC14L5, VPS72, KPNA6, PHOX2B, ENSG00000267239, PAX6, ADAM10, ENSG00000260493, ARL6IP1, AL139035.1, GFI1B, TCEAL9, LOC105371240, TOP2B, AKT2, EIF3E, ZNF800, ENSG00000224086, TAF9, H4C3, ENSG00000243024, IDS,
SERPINE1, AL035425.4, SNORA4, MST1, NEMP1, EFCAB13, LINC01565, NBR1, SLC41A3-AS1, TMED10, DNAJC27-AS1, CTNNA1, CKAP4, ZMYM1, TOMM20, RCC2-AS1, IGFBP3, SMIM14, GPC6, SCAMP5, AK6, LAMTOR5-AS1, TIPIN, FUBP3, PRKACA,
ENSG00000278039, ZHX1, APBB1, SCAMP3, SH3BGR, MKRN1, FBLN1, PLIN5, KMT5B, ZNF888, ENSG00000228624, ENSG00000280417, AC138207.4, TBC1D14, HAT1, ZNF431, AC087289.2, ARMC1, CAND1, ENSG00000254320, PSMD1, DNAJB9, DPY19L2P3, ZMAT4, AGBL5,
MACROD2, PRR14, ZNF277, TIMM22, YWHAQ, FBXL15, STC1, ZNF516, MFSD12, ZNF213, ZNF559-ZNF177, RN7SL521P, ENSG00000237784, FHOD1, DNAAF10, MCU, DHRS4, RBM20, DPF2, TRGV5P, RTKN, SLC19A1, MDN1, ZNF48, PRICKLE3,
TP53BP2, DGCR6L, E2F5, MAP2K2, ELP1, EYA3, CTSV, SNAP29, KIF2C, TTC41P, ABCA11P, EFCAB6-DT, OSGEP, SCARB2, AKAP7, FBXO15, HEMK1, ARL6IP6, AC009812.1, ASIC1, AP4B1, ENSG00000272645, ST3GAL6, ITGB8, PABIR2,
IKBKG, ZNF30, SLC25A5, HP1BP3, TECR, SERP1, GSK3B, ERI2, PTPN9, ENSG00000238287, MAEA, LOC124903852, HADHB, ENSG00000270673, SNRPD1, ENSG00000227438, ATP2C1, DUS4L, DBR1, LINC02908, ENSG00000236008, ICA1L, SLC38A2-AS1, NDEL1, KARS1,
MILIP, MTA3, SLC18B1, STEAP2-AS1, GTF2B, CPAP, NSMCE4A, HEATR1, PHF8, NUTM1, SYNJ2, SDAD1, LINC01623, NR2F2-AS1, TBKBP1, TUBB3, BRI3, TAF7, MRPS16, ENSG00000273270, RPL26, GTF2IRD1, MTHFD1L, UQCRH, CACNB3,
MAP3K4, EIF2B4, PANK3, TMC5, IGFBP5, DCLRE1B, UBXN8, EXOSC5, SNAI3-AS1, SLC7A5P1, LACTB, MRPS15, FLI1, AXL, DBN1, PAX3, SLC5A6, NDRG4, ARHGAP31-AS1, L3MBTL1, AC073050.1, TBX6, SRSF10, GMFB, NLGN2,
DNAJC30, GTF2IP12, CCND3, SLC25A39, DTNB, AC003666.1, SEC61A1, RGS5, MACROH2A2, TCAIM, HECTD2, STAM-DT, ZSCAN23, TOR1AIP1, IAH1, FAM131B-AS2, ENSG00000241456, FAM169A, SLC39A14, CASP2, CACNA2D4, MIR4734, LRIG3, EMG1, POLR2F,
ALDH1A3-AS1, OTUB2, VPS41, ZNF764, ENSG00000233313, ENSG00000259827, ENSG00000257433, PDE7A, CENPA, PBX3, ENSG00000277782, PCDH18, JMJD8, AGFG1, MIR3181, RNF114, ELOVL4, NSUN2, WASHC2A, LOC124904154, MTMR14, LIMS1, PMEL, TTC36, SLC25A15,
MIR4515, ENSG00000259577, MED28, SPNS1, ELP4, ADGRB1, AL033528.2, IRS2, EXOSC8, RHOT2, LMO7-AS1, AC092675.2, LGALS8, CPSF6, PSMG3, SNX17, MRPL33, ENSG00000280277, ENSG00000213297, RPS7, OSGIN2, AC005332.4, RN7SK, AC135178.4, ZNF697,
TMBIM6, ZNF510, PRDM6-AS1, CDNF, ARHGEF10, PALB2, PROCR, PIAS3, ANKRD50, OLA1, DRG2, SBF1, BMS1P4-AGAP5, BLCAP, U2SURP, LINC01011, ENSG00000236617, LRRC41, ENSG00000237945, CAPS, MTAP, AC025442.1, MID1, HMBOX1, ATP6V1H,
ENSG00000272657, CYRIB, APMAP, SLIRP, MDGA1, RRAGD, CAPZA2, TBX18, ENSG00000258048, ZBED5, SNAPC4, ZNF34, ZNF584, ENSG00000225675, ZNF10, PABPC1, SARS2, IST1, MIR4505, EXT1, ENSG00000274322, STX18, ROMO1, ENSG00000260000, ACER3,
H2BC10, SMARCD1, SFXN5, XRRA1, PDAP1, ENSG00000282527, BOLA1, VDAC3, TXNIP, INHBA, SLC2A1-DT, TAX1BP3, ENSG00000230201, AC114956.3, NDUFB1, EFNB2, ZNF816, ENSG00000236519, EXOSC1, PIK3R2, RPS19BP1, TRPM6, ENSG00000271784, TARBP2, SPRYD4,
PLCD3, SAE1, ZNF850-DT, AP002433.1, TSSK6, SRM, CPNE3, AL049780.2, TPST1, PAXBP1, REXO2, TAF5, SLC6A8, ARRDC3-AS1, MED29, WDR53, GPC5, LINC03057, GNL1, ENSG00000228242, SNORA16A, MOSMO, SLC12A2-DT, GPCPD1, SHB,
NEBL, DOT1L, CLDN10, SLFN11, XPO6, TRAPPC2L, GGACT, GRB2, KATNBL1, SPECC1L-ADORA2A, WDR76, PYGB, ZNF19, PDCD2, GBX1, WDR6, EPHA2, MIR34AHG, NAV2, EPB41L2, MICALL2, BMP2K, CA8, ENSG00000260148, PURG,
PGPEP1, UBE2F-SCLY, MNAT1, PPM1E, AC008115.1, LINC01399, ANKRD17-DT, LRRC56, TSLIG3B, DYNLT2B, LOC105369885, PLAAT1, ENSG00000230865, GTF2E1, FNIP1, STK26, RC3H1-DT, EMP2, ENSG00000278963, CFB, PCNA, ENSG00000261029, UGDH-AS1, EFHC1, LSM8,
DSEL-AS1, CDC42EP1, YAE1, TMSB10, CARF, LUC7L3, CDC42, RNF19B, FAM120B, NENF, CHST3, ARL1, ENSG00000215156, AC139530.1, ZNF496, AL356488.2, KLHL32, MTMR12, ENSG00000228327, LGR4, NR3C2, AC007663.3, MRPL51, PAAF1, HPF1,
TRUB2, ROCK1, IKZF5, TAF10, NOP53, CCAR2, RN7SL265P, SEC23B, DDX55, CEP83-DT, NCOA2, S1PR1, MTRF1L, UTP25, PHGDH, AL133396.2, PEX7, ENSG00000203441, MSANTD4, STN1, C1orf122, FAM13B, CHM, AKIRIN2, CGGBP1,
GTSE1-DT, BUB3, RPRD2, ATP5MJ, DYNLT2, ENSG00000272853, HSD17B11, IBA57-DT, SNHG20, POLD2, MYBL1, SUCLA2, RN7SL472P, HADHA, ATP6V0B, TWNK, CERS1, PGM2, HDLBP, SERGEF, AC007375.3, SETMAR, MINDY1, MIR4479, QTMAN,
RTF2, AL031775.1, ZFAND3, TALDO1, ST3GAL4, ZNF680, PDE11A, ERCC8, CANT1, ITGB1-DT, TUBG2, ENSG00000174977, ZDHHC1, CCT8L1P, KAZALD1-DT, MIR6508, GIPC1, SLC7A2, XRCC5, CDC42SE1, TMEM14C, BCL10, RPL36, LINC00910, TPX2,
STRADB, PTK7, ARFGEF1-DT, ENSG00000253320, ZNF655, GMPPA, TMEM116, TYW3, PIM1, VAX2, ST20-MTHFS, SNX33, ASB6, NXT2, EZH2, ATP6V0A2, NME2, ENSG00000258325, USF2, RAP1B, DPH1, SETBP1, LINC02846, TBC1D9, ENSG00000236409,
PSME3IP1, TNIK, ENSG00000273062, SIRPA, STAU2, DCAF13, AP003068.3, AC025287.2, GRSF1, PPP3CA, ATF6, EPHA7, CDC20-DT, YEATS4, VARS1, MTRES1, ENSG00000214908, ENSG00000180385, DPH5, AP3M1, ZNF511, NCAPG2, CLINT1, AP4E1, SF1,
RUSC2, AC016738.1, PYGO1, ATL2, TADA3, TMEM147-AS1, ENSG00000215447, ZC3H12C, SNORD110, ENSG00000247199, RNASEH2B, ZNF212, MKKS, DGKZ, GTF2I, UGGT2, SMAD6, GZF1, ULBP2, AL031665.2, ENSG00000237054, COX16, PTPN21, TATDN1, H2AC12,
SLC25A22, ENSG00000270761, ETV3, TM2D3, RNU5F-1, MYDGF, SAXO3, ILRUN, PANK2, CLK3, AL356019.1, XRCC4, AL021878.2, EPS8L1, GOLGA1, MTF1, RTRAF, LOC105370532, AP1G1, RAB5A, MNX1, AKR1B1, SMUG1, PPP5D1P, SH3D19,
ENSG00000278330, C1orf220, MROH8, INTS4, RECQL5, TNRC6C-AS1, CTR9, SNORA65, DYRK4, WDR3, ENKUR, OTUD3, Z95114.4, DOCK7-DT, MHENCR, MRPL42, SERINC3, DCBLD2, TMEM131L, QKI, PKM, LINC01607, SEC14L2, NOXA1, STIL,
HYKK, FBXO38, MRPL46, ORC4, LRRC75B, TTL, BPNT2, CREBZF, ZKSCAN4, HGH1, CPD, WWP1, ZNF324, ENSG00000280040, CDC16, SS18L1, WDR20, IFT140, PAFAH1B3, CLCC1, ZMYND12, ZNF589, AP001628.1, MRM1, SLC25A13,
CYP46A1, DHCR24, NOTUM, CARD19, DAPK1, SLC35D2, MAGOH, AL357033.1, SOCS6, ENSG00000267512, IRX5, ATAT1, NPM3, MLF2, EPHB4, DSP-AS1, SETDB1, TUBB, COG7, SRF, TPCN2, TTC12-DT, TSPAN12, CYGB, IMPDH2,
GATA6-AS1, ENSG00000273004, SRSF6, LINC00574, ENSG00000237298, GPRC5C, KARS1P2, AC007834.1, ANKRD24, TRPC1, BORCS5, MEX3C, BUB1, RNF157, AC105389.1, LRCH4, PURB, STK11IP, KCTD13, PWWP2A, TEN1, ZNF302, ACAA1, ZNF622, LSM10,
METRN, DAP3, ENSG00000258568, KIF13B, FOXP2, TRAIP, FOXJ2, SERTAD1, ENSG00000260475, ENSG00000237854, FRG1-DT, NOS1AP, MIR6763, AL023806.1, ENSG00000271666, YJU2, ARHGEF26-AS1, ZNF629, COG1, AIP, IER2, GLDN, HSD17B12, ENSG00000272801, NHP2,
CLPB, SH2D5, CEP170, PIK3C2A, XPC, PTP4A1, TTC33, PAPSS1, PPFIA3, ENSG00000174840, AC104662.2, SMG1P5, LINC02352, ZFAND2B, HESX1, NUAK2, LIMK2, MAN2A1, ATP6V1B1-AS1, ENSG00000197182, COXFA4L3, AC013394.1, LINC02757, CPEB1-AS1, PUM2,
SF3A3, KMT2E, C17orf107, CHIC2, LOC124900275, MIPOL1, ANKRD13A, RETREG1, KPTN, DEDD, DRC10, AC139149.1, CD99L2, RMDN1, P2RX6, AC024267.6, LOC392145, DDX39B-AS1, CYSRT1, TAF4B, ZNF671, TUB, MIR765, TMEM203, NUFIP1,
BRAP, FOS, ACHE, RNF187, TOR3A, DNAJC25, PPME1, CYFIP2, WIPI2, IRF2BP1, AC005523.1, CYP2R1, ZSCAN16, FIBP, MRPL24, HSDL2, SUPV3L1, CARD9, PTPMT1, NDUFAF6, C9orf163, NCKAP5L, MATCAP2, LOC101927702, COG5,
HACE1, FCF1, RNVU1-21, CETN2, NOL8, CGN, ETV2, CRYBG1, FAM3A, PPA1, SETD2, SNORD18C, WBP4, MCTS2, DYNC1LI2, ENSG00000176124, LCOR, KBTBD3, ZNF174, ATE1, HSPG2, AL592166.1, LDB1, AC110285.6, JPX,
CCZ1P1, ENSG00000271949, OGFOD1, RNF6, ACOX1, GCLC, TCP1P2, NTN3, ENSG00000280367, SLC39A4, ARMH4, COPS4, SPICE1, KIF20A, TRIM28, ENSG00000259685, SUCO, AC099343.2, MAP3K9, WDR24, ENSG00000250644, NRG1, CLOCK, PER1, ENSG00000261459,
RNF220, TBX3, AP4M1, STARD4-AS1, SETD5, VGLL4, HK2-DT, AC005786.2, ZNF767P, CLSPN, CNOT7, HNRNPA3, PACC1, UNC50, CEMIP2, TSNARE1, FOXN2, LIN52, ERI1, METTL26, LRRC42, MAP2K3, AC053503.5, PRMT5, SYNJ1,
SH3RF2, STK4, ENSG00000273269, CASZ1, TATDN3, ENSG00000256966, AIF1L, COPE, IQCH-AS1, SEPSECS, TBX20, URI1, AC121761.2, EP400P1, NFYB, LINC00896, AC009403.2, ZNF181, RNF207, LOC124900339, ABRAXAS1, GPBP1, SLC25A40, COL12A1, ENSG00000270604,
ULBP1, IDH3B, PRSS12, ETFB, SH3PXD2A, KIFC1, HNRNPM, ENSG00000272896, DAXX, B9D1, AL161772.1, TNNC2, LRRC1, SYPL1P2, TENT5A, AC068418.1, SON, JPT1, PARVA, LARP7, CNTROB, CAMK1D, ZNF823, LINC02761, MRPS28,
ADCK5, MSH5, CEBPZ, NUDT9, KLC1, ZNF875, VAV2, CDIPT, CPEB2-DT, NAA20, MGST2, EDRF1, BRD9, AL353708.1, RAB2A, RSL1D1, CFAP68, BRAF, DUSP12, COA8, EIF3L, MZT1, NHLRC3, IL10RB, TMSB4X,
SPESP1, DYNC2LI1, B9D2, AC145285.3, BCL11A, MLXIPL, TMEM184A, PIAS1, TOE1, TXNL1, HNRNPH3, ANAPC10, ENSG00000228065, HAUS8, GPAT3, DHX35, MRPS18C, TFPI2, CRTC3, ZFX, ALG9, GHRLOS, ACSL1, DUSP5, PLAA,
KEAP1, VAMP1, FAM86HP, HDHD2, TTLL12, PSMA7, MIR3621, CRTC3-AS1, ENSG00000264070, FRG1HP, ENSG00000224341, SOD2, FBXO5, AP003068.1, AP000350.5, ANXA11, SLC38A7, CAPN12, CCT6B, GTF3A, NCOA3, CCDC6, KLHL5, NECAP1, SMAD2,
TECPR2, MTR, RAP1GDS1, LURAP1, SPEM1, YTHDC1, NCBP1, ENSG00000254286, LMF1, PIGF, ASAH1, TBC1D16, LINC03143, LAPTM4A, RPL10, BACH2, SPAG5, RPL27A, TTC14-DT, ENSG00000273155, ENSG00000273179, SPNS2, RFC1, THAP9, AC015726.1,
GRAMD2B, LINC02875, MAP7-AS1, ZNF429, STK35, HARS1, SATB2, KANK2, ELOC, CDKL1, LOC124904048, GPD1L, SCAP, PTCH1, LRRC46, GTPBP2, B4GAT1-DT, APOBEC3C, FLT4, ANAPC11, FRMD8, PUF60, ENSG00000272086, DFFB, FUT8,
STMP1, Z99774.1, HPCA, CCNJ, NQO1, LOC105377155, GPN3, FAM162A, CBFB, DHRS13, KBTBD4, CALR3, BRD8, C12orf43, PHB1, DRC4, MTHFS, ARHGEF7, ENSG00000273154, ENSG00000267905, PRP4K, ENSG00000259251, ENSG00000263809, LIFR, MED21,
PRR16, ACTL6A, RNH1, SFI1, PPP3R1, SP9, EEF2K, ERCC3, GPT, R3HCC1, ENSG00000268266, VPS39, GPR137C, MFF-DT, SH3PXD2A-AS1, TRAPPC6A, TAF6L, H4C13, ENSG00000279119, AC022201.2, DGKD, TENT5C-DT, C19orf81, TANK, SERTAD3,
AGO1, PGBD2, FOXRED2, ENSG00000263884, ITGA7, ENSG00000255254, ENSG00000260899, RNU2-17P, AC068831.6, SLC25A4, PIGG, AL138995.1, SOWAHC, H2BC13, UBXN7-AS1, DRC3, HGS, POMP, JAK2, COQ10A, MARS1, NRARP, TDP2, ENSG00000269139, WDR75,
LGALS1, TEX9, PPP5C, ENSG00000280239, TMEM170A, CDC23, PRKCI, ENSG00000250725, RNU6-800P, SSRP1, AC025857.2, C8orf33, AP3B1, PLCB3, AL136172.1, DLL1, MRPL21, FAM50A, RAD23A, SNORD57, DPM1, TROAP, ENSG00000267552, TBC1D23, EXT2,
AC006449.2, RPL22, C4orf36, ACP2, SMC1B, SLC27A3, COX17, E2F1, ATP5PD, HSPA12A, SCO2, ENSG00000256646, BBS2, VPS35L, DHDDS, NUDCD3, CCDC28A, SLC7A8, KLHDC8B, ELFN2, PDZD11, RGS16, SNRPD2, WLS, NCDN,
KLHL21, MYO18A, TTLL11, TMEM53, TBC1D22B, ASL, SENP1, AC079447.1, ZNF689, FCHO2, VBP1, AL157871.6, SERPINI1, TENT4A, TGFB2, GRK5, LMBRD2, KRT17, LITATS1, ENSG00000279610, AC107373.2, BCL3, BRMS1L, GOLPH3L, GLG1,
SDHAF2, NCKAP1, PTPRS, MIR6792, DCAF4, LIFR-AS1, ENSG00000273571, PANK1, RNU6-1, XBP1, EBF2, HEXA, GIGYF2, SLC46A1, RNF32-AS1, MGST3, KLHL24, ENSG00000272679, PRDX6, UBIAD1, RBMS1, KRT8, HSPE1-MOB4, UPF2, PLEKHH1,
FHIP1A, C11orf58, LOC105369728, LINC02418, GMCL1, VDAC2, ZNF529-AS1, WDFY3, POLR2I, ZBTB47, GLCCI1, KIFBP, TOMM22, CMTR2, RBM33-DT, HAGLR, REXO5, FER, SIX5, COMMD2, ENSG00000178882, ZBTB12, USP1, ANTXR1, CYB5D2,
LOC100289230, FBL, PYCR3, NOL3, CLIP1, UBE2N, NDUFC2-KCTD14, FERMT3, YBEY, ENSG00000264655, YWHAZ, SPTSSA, BBC3, NKX3-1, VPS25, SEC22C, ENSG00000228801, RAB30, MAN2C1, ACSL3, RAPGEF4, FIG4, MED13L, GALE, LINC01933,
PDPK1, RCC1, MIR3143, BARX2, TM7SF3, USP45, FBXO7, MCM2, SLC4A7, METAP2, FAAP20, RELA, TMEM18, TMEM222, METTL15, ENSG00000283321, HOXA1, RNF216P1, P4HA1, KITLG, MAP2K4, HOMER1, RIPK2, INAFM2, RAB11B,
MTFR1L, ZNF488, NCK1-DT, CFAP99, F2RL1, DNAJC5, KIF5A, PMAIP1, EDARADD, ZNF507, FRYL, WIPI1, ENSG00000253720, FLNA, GLOD4, PRADX, AC016876.3, HILPDA, CBFA2T2, PLPPR2, SPAST, ENSG00000230918, CDKN2C, C10orf95-AS1, CAPZB,
GON4L, CCNYL2, PNPLA2, H2AC7, GYG1, NR2C2, MRPL19, TBK1, ENSG00000235910, METTL14-DT, ENSG00000227036, NDOR1, GPATCH11, AL449266.1, CDK12, CHID1, RPL5, UBE3A, TRIM26, ARL8B, AACS, ADH5, DEF6, SEMA3B, ENSG00000260404,
RNF149, SLC2A4, TPK1, AC067930.1, UVRAG, ARHGAP26, RASL10B, BECN1, KIAA1549, SRSF3, XPR1, MYO15B, PKD1, DYNC1LI1, WDR59, RBM7, GCH1, CIAPIN1, PHLDB1, PSMB1, BCL2, THAP4, CPSF3, RNF151, ENSG00000271414,
FKBP15, MISO1, ZNF24, MYL5, MRRF, ERO1A, ZFYVE28, KANK3, SNAPIN, PDGFA, GRK6, TTC9C, HOOK3, ZNF148, SDC1, BTBD7, MRPL18, LAS1L, CECR2, ACTMAP, KIF3B, YY1AP1, CHMP4B, ENSG00000235790, SAMD10,
ACSL4, NUP214, ENSG00000249679, MRTO4, FERRY3, PHKA1, RETSAT, BRF2, ZC3H12A, RPE, IDH1-AS1, COCH, RMRP, LINC02798, SERPINF1, ERFL, UBL7-DT, ZNF251, MCFD2, CDK6-AS1, UBAP1, SCCPDH, AC092120.1, SKAP2, ZBTB43,
WDR44, HELQ, SCAMP4, ANXA7, RWDD2B, HILPDA-AS1, DDX50, ITGA4, CELF5, ENSG00000254483, ZNF684, ARID3B, LYAR, H3C10, HACL1, AC108142.1, KRT18P55, AC245884.1, DLGAP4-AS1, ENSG00000263293, TAPBP, ATP1A3, RASGEF1C, MRPL49, ENSG00000268364,
ENSG00000245958, NETO2, LOC102723701, RPP38, H1-10, FBXO6, CHMP3, SNHG21, GBF1, MED18, AMDHD2, Z92544.2, AIRIM, PPARGC1B, TMEM129, ASB13, SPTB, TRAPPC6B, DGAT1, ECD, ENSG00000270441, GLO1, RNVU1-34, SDHB, MAP9,
SPACA9, NUP88, AC090826.2, CTBS, ARHGAP32, SIDT2, SPTBN1, MPP3, ENSG00000255507, CDH2, FAM47E-STBD1, ENSG00000224467, LOC124904039, ENSG00000267140, RPL7A, AKAP12, TIMM50, C5orf63, TIAL1, PSME3, PAF1, ENSG00000267168, LRRC36, SLC12A9, RGS9BP,
ALKBH8, ENSG00000228015, MRNIP, SYT7, ENSG00000283563, INSRR, LINC01471, SLC25A17, BPGM, CUL9, C1RL-AS1, DNAJB4, CBR1, PRKAB1, IGF2BP2, HUS1, FKTN, ALG1, ENSG00000240063, LEF1, SUMO1, EXOC7, STX10, GXYLT1, PDCD2L,
MAML3, PDE5A, KDSR-DT, PCBP1, ITGA3, GNAL, TTBK1, SCARNA18B, KANSL1L, MAP3K3, IARS1, CCS, MAFB, AGAP1, EBAG9, SKP2, ZER1, SERPINH1, SMPD2, DPH3, SMAD7, ECT2, AC010761.1, RABL3, BLOC1S4,
AC132872.1, SRSF11, PKDCC, COG4, RRP15, EDRF1-DT, SDSL, FAM161B, CDC42BPB, CLIC4, KIFC2, ANKRD34A, AKIRIN1, TMEM175, BAZ2B, CHEK1, RPA2, LMNA, PGRMC1, CTDSP1, AIFM1, HMGN3-AS1, PGAM5, MVK, NUDT7,
RHOBTB3, SEPTIN7, SLC22A5, GNRHR2, RRAS, AP2B1, ENSG00000267322, PTTG1IP, AC005224.1, CRLS1, TSC22D2, FBXL18, GLYCTK, TENT4B, MTERF1, RAB3D, CKB, BAD, TOX, C1orf52, TOMM40L, MAP3K14, FABP5P3, IDE, MIR22HG,
SMAD4, EID1, ENSG00000283332, SPRTN, GPM6A, ARMCX2, RAD51, BMAL2, FDXR, PLCG1, ARL16, AP004609.3, ATF7-NPFF, NAA60, BRPF3, KBTBD8, ITPR3, MRPL11, BTBD10, BPTF, IPO9-AS1, PINK1, CRIPT, SDHA, MIS18BP1,
CNPY2, ATP9B, ENSG00000275630, KMT2A, NDRG1, SDHAP1, COPS3, IBA57, RNVU1-6, AC016257.1, QNG1, BCL7B, RUBCN, RBPMS-AS1, CHTF18, SMPD3, DYRK1A, MFF, LCA5L, ZNF879, ANTXR2, MUS81, METTL14, TPRN, CCNF,
MED17, CXADR, SNRPG, NKX2-5, RPL34P5, FENDRR, ACAD8, SSR2, DNPH1, AC015849.2, FAF2, EEF1A1, HEMK2, ITGB5, YWHAG, ATMIN, GFER, POGK, ST6GALNAC2, ACAD9, EP300, FBH1, PNKD, H3-3A, SMC6,
WDR90, FAM174A-DT, TOX2, ARL5B, NOCT, SRP14, CHD8, ATP6V1G1, PRMT7, PTGES2-DT, RPL30, TBC1D13, FIRRM, LOC101927344, ENSG00000265342, UFL1, SEL1L2, GPR157, ENSG00000263934, ZNF747, IL12A, ENSG00000268133, APOE, ZNF202, AL023803.3,
UFD1-AS1, ACER2, RUSC1-AS1, DBF4, CYP2J2, FES, HNRNPUL1, TRIM11, H4C16, PDXDC1, TRIP13, MSX1, TMLHE, ZFP91P1, APIP, CAPRIN1, CCDC181, PROCA1, MSH5-SAPCD1, GFOD3P, HDAC6, IL17D, EPHA3, ORAI3, ZC3H7A,
ENSG00000205794, MGLL, NOPCHAP1, ZNF433, SPAG16, CHLSN, ENSG00000244879, NBEA, NOP14, TMEM9, MRPS21, RHOBTB2-AS1, TRMT1L, MICAL1, MAPK3, PDE4C, AK5, COMTD1, ZDHHC12, IMPACT, TTC39A, ALYREF, FBXL19, RAB11A, AC130343.2,
ACY1, AC073957.1, MTUS1-DT, MRPS11, HFM1, UBE2J1, ERVK3-1, HPS1, AASS, ZNF514, CD2BP2, MRPS31, RPN1, GDF5, FBXO28, PLK4, ANKRD36, RNU6-362P, LOXL3, AL391834.1, ELMOD2, PRPF8, SRD5A3-AS1, SLC16A5, COQ5,
BAIAP2L1, PAK1, AL354811.1, ENSG00000244300, IDH3G, XRCC3, TEN1-CDK3, CASTOR3P, LINC03011, FOXJ3, SLC4A4, TIMCC, NAA30, ENSG00000241146, ACP6, DLL3, WEE1, KANSL1, C1GALT1C1, FBF1, UBB, LOXL2, BAZ1A-AS1, ZNF473, B4GALNT3,
FKBP1B, TUBB6, TWF1, FHIP1B, GTF2H1, NME1, CD63-AS1, SAP30L, TULP4, ENSG00000255513, ABHD12, B4GALT2, ZNF7, CASC3, SLC12A7, ENSG00000274760, KCTD5, HIGD2B, ZFYVE21, ENSG00000269646, PPID, LEPROTL1, IL1RAP, ZNF324B, RASEF,
DGKQ, RNF166, ASCC1, MED22, ALG6, GNB2, ZNF460, AL034428.1, PLS1, RPS9, EFCAB7, PSMD6, MIR7111, ARGLU1, MIR615, BUD23, SC5D, C6orf120, CROCCP2, PHF3, PSAP, MPP2, MIMS1, IQCH, TMEM41B

Factor: DCP1A (decapping mRNA 1A)
